Organism: Mus musculus
Source: Mouse Genome Informatics, Mammalian Phenotype annotations of single-gene genotypes

Genes whose perturbation gives this phenotype (3):
- Clp1 (CLP1, cleavage and polyadenylation factor I subunit): Clp1<em1Slac>/Clp1<em1Slac> PMID:34548404; Clp1<em1Slac>/Clp1<em2Slac> PMID:34548404
- Slc9a1 (solute carrier family 9 (sodium/hydrogen exchanger), member 1): Slc9a1<swe>/Slc9a1<swe> PMID:9335342
- Thap1 (THAP domain containing, apoptosis associated protein 1): Thap1<tm1.1Meeh>/Thap1<+> PMID:26376866; Thap1<tm1.2Meeh>/Thap1<+> PMID:26376866

Phenotype: abnormal cerebellum dentate nucleus morphology
any structural anomaly of the largest and most lateral of the deep cerebellum nuclei; it receives axons of Purkinje cells in the lateral cerebellar hemisphere (neocerebellum) and receives its afferents from the premotor cortex and the supplementary motor cortex through the pontocerebellar system, and its efferents project through the superior cerebellar peduncle and is a major source of its fibers
Identifier: MP:0009980
Synonyms: abnormal cerebellum lateral nucleus morphology; abnormal corpus dentatum morphology; abnormal dentate cerebellar nucleus morphology; abnormal lateral cerebellar nucleus morphology
Parent terms: is a abnormal cerebellum deep nucleus morphology
